Organism: Mus musculus
Source: miEAA, miRWalk GO mature

microRNAs (13):
mmu-miR-216a-5p mmu-miR-34b-5p mmu-miR-18a-5p mmu-miR-486a-5p mmu-miR-20a-5p mmu-miR-17-5p mmu-miR-214-3p mmu-miR-217-5p mmu-miR-21a-5p mmu-miR-24-3p mmu-miR-15a-5p mmu-miR-205-5p mmu-miR-19b-3p

microRNA set: GO0060179 male mating behavior
